Organism: Homo sapiens
Source: Enrichr library Rare Diseases GeneRIF ARCHS4 Predictions
Set type: genes associated with a disease
Resource: https://www.ncbi.nlm.nih.gov/gene/about-generif

Genes (200):
SNCA, SP110, RESF1, TLR8, CR1, PIK3CG, RASAL3, AC013264.1, RNF213, IRF1, DOCK2, BTN3A3, BCL11B, IL6R, HERC1, RASSF2, STK4, GVINP1, CD28, MYO1F, ARHGEF1, INPP4A, RBL2, MLKL, MBNL1,
LCP1, ARHGAP15, ARHGAP25, E2F3P1, FYB1, ACAP1, CCDC88C, AKNA, HCLS1, LNPEP, PTPRJ, SELPLG, NIN, VAV1, FRY, FGL2, NHSL2, ARHGAP45, PSTPIP1, MBNL3, TMEM154, SPG11, SELL, LRRK2, SLC12A6,
NLRC5, MARCHF8, GIMAP5, DGKA, CTSS, ALPK1, SYNE3, ITGA4, CYLD, CARD8, TEP1, IKZF1, APAF1, MX2, GPR174, ITK, RIPOR2, MAP3K1, ADCY7, SLFN12L, DENND3, KDM7A, GIMAP6, ANKRD44, IL16,
ATXN7, CFLAR, TET2, JAK1, SMCHD1, PLXNC1, IL10RA, CTD-2207O23.3, TRANK1, XRN1, CASP8, EPB41, SAMD9, RASGRP2, LCP2, RNF149, SMG1, AP000769.1, AKAP13, PIK3CD, CYTH4, AAK1, GCA, HELB, ARHGAP26,
APBB1IP, PAG1, RASA3, TRIM22, MYCBP2, NLRC3, UTRN, ADGRE5, TAGAP, IKZF3, ZAP70, RNF125, TLR1, GIMAP1, MXD1, DOCK8, PLCB2, LYN, IL17RA, TLR6, SORL1, CPPED1, BTN3A1, TRAF3IP3, USP15,
MEFV, PRKCB, GIMAP4, PSD4, DOCK11, FGD3, SUN2, PARP14, PIP4K2A, MNDA, SSH2, RCSD1, NIBAN1, CASP4, FMNL1, ATM, IL7R, PARP8, AOAH, XAF1, C11orf21, CTB-133G6.1, VNN2, HECA, GIMAP8,
HLA-E, EVI2B, SPOCK2, PIK3IP1, TCF7, CLEC7A, SP100, ITGAL, STK17B, PDE3B, NLRP1, RICTOR, PCNX1, N4BP2L2, JAML, ADGRE2, WIPF1, CYP4F3, SLFN5, DOCK10, ARHGAP30, DDX60L, PTPRC, TMEM71, SYNE1,
MKRN1, RASSF5, VPS13C, CDC42SE1, STK38, ARHGEF6, EVL, MARF1, TCP11L2, GBP2, TRABD2A, TXNIP, ARHGAP9, APOL6, SMAP2, NCF2, TMC8, CELF2, IPCEF1, LYST, IRAK3, PRKCH, CREBRF, CYTH1, NCKAP1L

Set: Jacobsen syndrome
